Disease: congenital dyserythropoietic anemia type IIIb
Species: Rattus norvegicus
Database: Alliance of Genome Resources disease annotations
Description: A congenital dyserythropoietic anemia characterized by macrocytic anemia, aberrant giant multinucleated erythroblasts in the bone marrow, and skull defects secondary to severe anemia with ineffective erythropoiesis and that has material basis in homozygous or compound heterozygous mutation in the RACGAP1 gene on chromosome 12q13.
Identifier: DOID:0051001
Synonyms: CDAN3B; CDA type IIIb; congenital dyserythropoietic anemia type IIIb, autosomal recessive
Parent terms: is a autosomal recessive disease; is a congenital dyserythropoietic anemia
Evidence codes: IEA electronic annotation

Associated genes (1):
- Racgap1 (Rac GTPase-activating protein 1): implicated via orthology, IEA based on RACGAP1 (Hsa)
